Organism: Mus musculus
Source: Mouse Genome Informatics, Mammalian Phenotype annotations of single-gene genotypes
Further genes annotated only to more specific terms: 397

Genes whose perturbation gives this phenotype (32):
- Bcl2 (B cell leukemia/lymphoma 2): Bcl2<tm1Sjk>/Bcl2<tm1Sjk> PMID:8402909
- Bcl6b (B cell CLL/lymphoma 6, member B): Bcl6b<tm1Tto>/Bcl6b<tm1Tto> PMID:15314041
- Ccr5 (C-C motif chemokine receptor 5): Ccr5<tm1Kuz>/Ccr5<tm1Kuz> PMID:10843684
- Ccr6 (C-C motif chemokine receptor 6): Ccr6<tm1Lira>/Ccr6<tm1Lira> PMID:19305396
- Cd274 (CD274 antigen): Cd274<tm1Shr>/Cd274<tm1Shr> PMID:15249675
- Cd4 (CD4 antigen): Cd4<sesh>/Cd4<sesh>; Cd4<maat>/Cd4<maat>
- Cd44 (CD44 antigen): Cd44<tm1Hbg>/Cd44<tm1Hbg> PMID:10528194
- Cdkn1a (cyclin dependent kinase inhibitor 1A): Cdkn1a<tm1Tyj>/Cdkn1a<tm1Tyj> PMID:10655105
- Dock2 (dedicator of cyto-kinesis 2): Dock2<m3Anu>/Dock2<m3Anu>
- E2f1 (E2F transcription factor 1): E2f1<tm1Meg>/E2f1<tm1Meg> PMID:15470032
- Foxn1 (forkhead box N1): Foxn1<tm1Nrm>/Foxn1<tm1Nrm> PMID:14528302
- Foxp3 (forkhead box P3): Foxp3<tm1.1Ayr>/Y PMID:12612578; Foxp3<tm3Tch>/Y PMID:17273171; Foxp3<sf>/Y PMID:12612578
- Grap2 (GRB2-related adaptor protein 2): Grap2<tm1Eac>/Grap2<tm1Eac> PMID:15265900
- H2-Ab1 (histocompatibility 2, class II antigen A, beta 1): H2-Ab1<b-tm1Doi>/H2-Ab1<b-tm1Doi> PMID:1909605
- H2-DMa (histocompatibility 2, class II, locus DMa): H2-DMa<tm1Liz>/H2-DMa<tm1Liz> PMID:11290790
- Il1rn (interleukin 1 receptor antagonist): Il1rn<tm1Sush>/Il1rn<tm1Sush> PMID:15749858
- Il21 (interleukin 21): Il21<tm1Lex>/Il21<tm1Lex> PMID:18602282
- Il2rg (interleukin 2 receptor, gamma chain): Il2rg<tm1Wjl>/Y PMID:15263024
- Irf4 (interferon regulatory factor 4): Irf4<tm1Mak>/Irf4<tm1Mak> PMID:12189207
- Jak3 (Janus kinase 3): Jak3<tm1Tks>/Jak3<tm1Tks> PMID:8777722
- Lat (linker for activation of T cells): Lat<tm1.1Lov>/Lat<tm1.1Lov> PMID:12065840
- Lck (lck proto-oncogene, Src family tyrosine kinase): Lck<tm1Dbs>/Lck<tm1Dbs> PMID:16923964
- Lepr (leptin receptor): Lepr<db-5J>/Lepr<db-5J> PMID:16380490
- Mark2 (MAP/microtubule affinity regulating kinase 2): Mark2<tm1Hpw>/Mark2<tm1Hpw> PMID:11287624
- Miga2 (mitoguardin 2): Miga2<tm1a(KOMP)Wtsi>/Miga2<tm1a(KOMP)Wtsi> PMID:31675497
- Mir155 (microRNA 155): Mir155<tm1.1Brd>/Mir155<tm1.1Brd> PMID:17463290
- Rasgrp1 (RAS guanyl releasing protein 1): Rasgrp1<m1Anu>/Rasgrp1<m1Anu> PMID:24336796; Rasgrp1<tm1Jstn>/Rasgrp1<tm1Jstn> PMID:24336796
- Rorc (RAR-related orphan receptor gamma): Rorc<m3Btlr>/Rorc<m3Btlr>
- Satb1 (special AT-rich sequence binding protein 1): Satb1<m1Anu>/Satb1<m1Anu>; Satb1<m1Anu>/Satb1<+>
- Vav1 (vav guanine nucleotide exchange factor 1): Vav1<tm1Tyb>/Vav1<tm1Tyb> PMID:16169499; Vav1<tm1Tyb>/Vav1<tm1Tyb> PMID:9354466; Vav1<tm2Tyb>/Vav1<tm2Tyb> PMID:16169499
- Zap70 (zeta-chain (TCR) associated protein kinase): Zap70<mrtle>/Zap70<rps> PMID:24164480
- Zbtb7b (zinc finger and BTB domain containing 7B): Zbtb7b<tm1Itan>/Zbtb7b<tm1.1Tani> PMID:18776907

Phenotype: abnormal CD4-positive, alpha beta T cell morphology
any structural anomaly of the subset of T lymphocytes that carry the CD4 marker, recognize intravesicular peptides bound to MHC class-II molecules, and turn on antibody production
Identifier: MP:0002432
Synonyms: abnormal CD4+ T cell morphology; abnormal CD4-positive T cell morphology; CD4+ T-cell abnormalities
Parent terms: is a abnormal effector T cell morphology; is a abnormal alpha-beta T cell morphology
Child terms with annotated genes: abnormal CD4-positive, alpha-beta T cell number (381); abnormal CD4-positive T cell differentiation (71); abnormal CD4-positive, CD25-positive, alpha-beta regulatory T cell morphology (49); abnormal CD4-positive, alpha-beta intraepithelial T cell morphology (3); abnormal CD4-positive helper T cell morphology (99); abnormal CD4-positive, alpha-beta memory T cell morphology (55)
